# meiotic metaphase chromosome alignment

Organism: Drosophila melanogaster
Source: Gene Ontology annotations
Aspect: biological process
Evidence codes: IMP mutant phenotype

A chromosome localization process whereby chromosomes are positioned in a specific order and orientation at the metaphase plate (spindle equator), during meiotic chromosome segregation. This alignment ensures that each daughter cell will receive the correct number of chromosomes during cell division.

Genes annotated directly (1):
- Spc25 (Spc25): involved in, IMP PMID:17333235

Further genes annotated to more specific terms (3):
Mps1 ssp2 gammaTub37C

Identifier: GO:0051311
Synonyms: metaphase plate congression during meiosis
Parent terms: is a metaphase chromosome alignment; is a meiotic cell cycle process; part of meiotic chromosome segregation
Child terms with annotated genes: meiotic metaphase I homologous chromosome alignment (2); attachment of meiotic spindle microtubules to kinetochore (2)
